Gene set: Enteropathy-Associated T-Cell Lymphoma
Species: Homo sapiens
Database: Enrichr library DisGeNET
Set type: genes associated with a disease
Resource: https://www.disgenet.org

Genes (19):
ABL1, CD19, CDKN2A, CDR3, CLEC10A, GUCY2D, GZMB, HLA-DQB1, ISCU, ITGAE, MYC, MYO9B, NCAM1, NOS2, NOTCH1, TET2, TNFRSF8, TP53, TRBV20OR9-2
